Organism: Homo sapiens
Source: MSigDB 2026.2.Hs, GO biological process

Members (14):
- FOXP2 (forkhead box P2)
- DRD2 (dopamine receptor D2)
- AGTPBP1 (ATP/GTP binding carboxypeptidase 1)
- INHBA (inhibin subunit beta A)
- ATP7A (ATPase copper transporting alpha)
- LHX1 (LIM homeobox 1)
- FAIM2 (Fas apoptotic inhibitory molecule 2)
- SHANK3 (SH3 and multiple ankyrin repeat domains 3)
- CEND1 (cell cycle exit and neuronal differentiation 1)
- DRD1 (dopamine receptor D1)
- LHX6 (LIM homeobox 6)
- ZSWIM6 (zinc finger SWIM-type containing 6)
- ASCL1 (achaete-scute family bHLH transcription factor 1)
- PRDM13 (PR/SET domain 13)

Gene set: GOBP_GABAERGIC_NEURON_DIFFERENTIATION
GABAergic neuron differentiation
Exact source: GO:0097154
